Organism: Homo sapiens
Source: Rat Genome Database disease ontology annotations
Evidence codes: IAGP association of genotype and phenotype

Genes annotated directly (250):
- ZEB2: IAGP from ClinVar PMID:15121779
- ORC1: IAGP from ClinVar PMID:25741868
- SLC19A2: IAGP from ClinVar PMID:25741868
- DNMT1: IAGP from ClinVar PMID:28492532
- ZNF469: IAGP from ClinVar PMID:28492532
- MED12: IAGP from ClinVar PMID:28492532
- MAGEL2: IAGP from ClinVar PMID:27195816
- COL1A2: IAGP from ClinVar PMID:12362985; IAGP from ClinVar PMID:25741868; IAGP from ClinVar PMID:28492532
- ASXL3: IAGP from ClinVar PMID:25741868
- SDHA: IAGP from ClinVar PMID:28492532
- COL2A1: IAGP from ClinVar PMID:28492532
- STK11: IAGP from ClinVar PMID:25741868
- MITF: IAGP from ClinVar PMID:10578055; IAGP from ClinVar PMID:25741868
- NDUFS4: IAGP from ClinVar PMID:28492532
- TMPRSS3: IAGP from ClinVar PMID:17551081; IAGP from ClinVar PMID:24033266
- GJB2: IAGP from ClinVar PMID:10204859; IAGP from ClinVar PMID:10376574
- ACD: IAGP from ClinVar PMID:28492532
- PYCR1: IAGP from ClinVar PMID:25741868
- SOX11: IAGP from ClinVar PMID:25741868
- FOXP1: IAGP from ClinVar PMID:25741868; IAGP from ClinVar PMID:34109629
- PEX7: IAGP from ClinVar PMID:17576681
- SCN11A: IAGP from ClinVar PMID:28492532
- HSD17B4: IAGP from ClinVar PMID:24033266
- CUL3 (cullin 3): IAGP from ClinVar PMID:25741868
- PRSS56: IAGP from ClinVar PMID:25741868
- DCTN1: IAGP from ClinVar PMID:28492532
- KIDINS220: IAGP from ClinVar PMID:28492532
- PTPN11: IAGP from ClinVar PMID:11992261
- DOCK7: IAGP from ClinVar PMID:17576681
- ATRX: IAGP from ClinVar PMID:25741868
- SETD5: IAGP from ClinVar; IAGP from ClinVar PMID:25741868
- CYP1B1: IAGP from ClinVar PMID:10655546
- ANKRD11: IAGP from ClinVar; IAGP from ClinVar PMID:25741868
- NDUFA10 (NADH:ubiquinone oxidoreductase subunit A10): IAGP from ClinVar PMID:25741868
- POLE: IAGP from ClinVar PMID:24033266; IAGP from ClinVar PMID:25741868; IAGP from ClinVar PMID:28492532
- POGZ (pogo transposable element derived with ZNF domain): IAGP from ClinVar PMID:25741868
- COL4A1 (collagen type IV alpha 1 chain): IAGP from ClinVar PMID:17078022; IAGP from ClinVar PMID:29801666
- MAP2K1: IAGP from ClinVar PMID:12370306
- COL17A1: IAGP from ClinVar PMID:16199547
- TRAPPC9: IAGP from ClinVar PMID:25741868
- DLG4 (discs large MAGUK scaffold protein 4): IAGP from ClinVar PMID:25741868
- PPM1D (protein phosphatase, Mg2+/Mn2+ dependent 1D): IAGP from ClinVar PMID:25741868
- MT-TL1: IAGP from ClinVar PMID:10799437
- ANKRD26: IAGP from ClinVar PMID:28492532
- SATB2: IAGP from ClinVar PMID:25741868
- BMPR1B: IAGP from ClinVar PMID:28492532
- DSCAML1: IAGP from ClinVar PMID:28492532
- NTRK1: IAGP from ClinVar PMID:25741868
- DIAPH1: IAGP from ClinVar PMID:28492532
- SMARCE1: IAGP from ClinVar PMID:28492532
- MTFMT: IAGP from ClinVar PMID:21907147; IAGP from ClinVar PMID:25741868
- SUCLG2: IAGP from ClinVar PMID:28492532
- CHRNB2: IAGP from ClinVar PMID:26467025
- SMAD3: IAGP from ClinVar PMID:25741868
- KMT2A: IAGP from ClinVar; IAGP from ClinVar PMID:25741868
- TGFBR2: IAGP from ClinVar PMID:25741868
- MSH6: IAGP from ClinVar PMID:17531815; IAGP from ClinVar PMID:23621914
- SPG11: IAGP from ClinVar PMID:26467025
- PRPH2: IAGP from ClinVar PMID:16916875
- TMEM127: IAGP from ClinVar PMID:20154675
- CHAMP1: IAGP from ClinVar; IAGP from ClinVar PMID:25741868
- FBN1: IAGP from ClinVar PMID:28492532
- PLA2G6: IAGP from ClinVar PMID:18414213; IAGP from ClinVar PMID:35247231
- SLC6A1: IAGP from ClinVar PMID:25865495
- GFER: IAGP from ClinVar PMID:25741868
- MRE11: IAGP from ClinVar PMID:23080121
- POLD1: IAGP from ClinVar PMID:28492532
- PRX: IAGP from ClinVar PMID:28492532
- TTC21B: IAGP from ClinVar PMID:21258341
- CUBN: IAGP from ClinVar PMID:25741868
- PITRM1: IAGP from ClinVar PMID:25741868
- BEST1: IAGP from ClinVar PMID:10737974
- COL12A1: IAGP from ClinVar PMID:25741868; IAGP from ClinVar PMID:28492532
- RMND1: IAGP from ClinVar PMID:25741868
- OGT: IAGP from ClinVar PMID:12724313
- BRAF: IAGP from ClinVar PMID:16474404
- MPZ: IAGP from ClinVar PMID:12805115
- ALMS1: IAGP from ClinVar PMID:17594715
- ITPR1: IAGP from ClinVar PMID:10664581; IAGP from ClinVar PMID:25741868
- CTNNB1: IAGP from ClinVar; IAGP from ClinVar PMID:23033978; IAGP from ClinVar PMID:25741868
- FBN2: IAGP from ClinVar PMID:24033266
- CAMSAP1: IAGP from ClinVar PMID:25741868
- ATL1: IAGP from ClinVar PMID:21336785
- CAMK2D: IAGP from ClinVar PMID:25741868
- IFIH1: IAGP from ClinVar PMID:25741868
- TUBB3: IAGP from ClinVar PMID:25741868
- IL23R: IAGP from ClinVar PMID:28492532
- KIF1A: IAGP from ClinVar PMID:25265257
- POLG (DNA polymerase gamma, catalytic subunit): IAGP from ClinVar PMID:15477547
- RFX7: IAGP from ClinVar PMID:25741868
- MFN2: IAGP from ClinVar PMID:28492532
- C19orf12: IAGP from ClinVar PMID:25741868
- ATP2A1: IAGP from ClinVar PMID:28492532
- ACADVL: IAGP from ClinVar PMID:14517516
- MYH11: IAGP from ClinVar PMID:25741868
- MET: IAGP from ClinVar PMID:24728327
- KBTBD13: IAGP from ClinVar PMID:28492532
- TYR: IAGP from ClinVar PMID:13680365; IAGP from ClinVar PMID:25577957
- ALDH18A1: IAGP from ClinVar PMID:28492532
- TRIOBP: IAGP from ClinVar PMID:24033266
- CCDC88A (coiled-coil and HOOK domain protein 88A): IAGP from ClinVar PMID:28492532
- NF1 (neurofibromin 1): IAGP from ClinVar PMID:25741868
- CRAT: IAGP from ClinVar PMID:28492532
- FPR1 (formyl peptide receptor 1): IAGP from ClinVar PMID:28492532
- SLC35A2: IAGP from ClinVar PMID:25741868
- MAP2K2: IAGP from ClinVar PMID:22753777
- CACNA1A: IAGP from ClinVar PMID:10371528; IAGP from ClinVar PMID:16325861; IAGP from ClinVar PMID:25741868
- GCK: IAGP from ClinVar PMID:27269892
- AIP (AHR interacting HSP90 co-chaperone): IAGP from ClinVar PMID:28492532
- FLNA: IAGP from ClinVar PMID:25741868
- SCN8A: IAGP from ClinVar PMID:25741868
- STXBP1: IAGP from ClinVar PMID:25741868
- PPP2R1A: IAGP from ClinVar PMID:25741868
- ADAMTS2: IAGP from ClinVar PMID:28492532
- KDM5C: IAGP from ClinVar; IAGP from ClinVar PMID:25741868
- SOS1: IAGP from ClinVar PMID:25741868
- ANKLE2: IAGP from ClinVar PMID:25259927
- DHX30: IAGP from ClinVar PMID:25741868
- HNRNPU: IAGP from ClinVar; IAGP from ClinVar PMID:25741868
- TRPS1 (transcriptional repressor GATA binding 1): IAGP from ClinVar PMID:11112658
- NOTCH3: IAGP from ClinVar PMID:11102981; IAGP from ClinVar PMID:24086431; IAGP from ClinVar PMID:26467025; 1 more
- MRTFA: IAGP from ClinVar PMID:28492532
- SPAST: IAGP from ClinVar PMID:20932283
- ALX4: IAGP from ClinVar PMID:19692347
- APC: IAGP from ClinVar PMID:10713886
- NLRP3: IAGP from ClinVar PMID:11687797
- NR2F1: IAGP from ClinVar PMID:28492532
- GGCX: IAGP from ClinVar PMID:18800149
- COL5A1: IAGP from ClinVar; IAGP from ClinVar PMID:28492532
- TUBB4B: IAGP from ClinVar PMID:25741868
- CUL4B: IAGP from ClinVar PMID:10978355
- BTD: IAGP from ClinVar PMID:10206677; IAGP from ClinVar PMID:25741868
- RUNX1: IAGP from ClinVar PMID:23753029
- RYR1: IAGP from ClinVar PMID:11873057; IAGP from ClinVar PMID:25741868
- TNXB: IAGP from ClinVar PMID:25741868
- ELP2: IAGP from ClinVar; IAGP from ClinVar PMID:25847581
- LTBP2: IAGP from ClinVar PMID:28492532
- GAA: IAGP from ClinVar PMID:11071489
- ACTL6A: IAGP from ClinVar PMID:25741868
- CACNA1E: IAGP from ClinVar PMID:30343943
- SART3: IAGP from ClinVar PMID:37296101
- SLC39A13: IAGP from ClinVar PMID:28492532
- HUWE1: IAGP from ClinVar PMID:25741868; IAGP from ClinVar PMID:28492532
- EED: IAGP from ClinVar PMID:25741868
- ADAR: IAGP from ClinVar PMID:25741868
- TMEM208 (transmembrane protein 208): IAGP from ClinVar PMID:25741868
- NUS1: IAGP from ClinVar PMID:25741868
- LYN: IAGP from ClinVar PMID:28492532
- UBE2A: IAGP from ClinVar PMID:25741868
- DDX3X: IAGP from ClinVar PMID:25741868
- ITGB2: IAGP from ClinVar PMID:28492532
- MT-ATP6: IAGP from ClinVar PMID:27450679
- VWF: IAGP from ClinVar PMID:16985174
- KANSL1: IAGP from ClinVar PMID:22544363; IAGP from ClinVar PMID:25741868
- DSP: IAGP from ClinVar PMID:25741868; IAGP from ClinVar PMID:27532257
- BRCA2: IAGP from ClinVar PMID:25741868; IAGP from ClinVar PMID:28492532
- LIG4: IAGP from ClinVar PMID:28492532
- MT-ND1: IAGP from ClinVar; IAGP from ClinVar PMID:25741868
- SCN2A: IAGP from ClinVar; IAGP from ClinVar PMID:12620097; IAGP from ClinVar PMID:23934111; 1 more
- SYT1: IAGP from ClinVar PMID:25741868
- SLC27A4 (solute carrier family 27 member 4): IAGP from ClinVar PMID:25741868
- MT-TE: IAGP from ClinVar PMID:28027978
- NFIX: IAGP from ClinVar PMID:29897170
- UGP2: IAGP from ClinVar PMID:25741868
- HADHB: IAGP from ClinVar PMID:25741868
- PKHD1: IAGP from ClinVar PMID:15108277
- GARS1: IAGP from ClinVar PMID:28492532
- NDUFAF7: IAGP from ClinVar PMID:25741868
- PRKAR1A: IAGP from ClinVar PMID:25741868
- ZBTB20: IAGP from ClinVar PMID:25741868
- DYSF: IAGP from ClinVar PMID:17698709; IAGP from ClinVar PMID:19084402
- COL1A1: IAGP from ClinVar PMID:16786509
- EHMT1: IAGP from ClinVar PMID:25741868
- NSD1: IAGP from ClinVar PMID:15942875
- RPS20: IAGP from ClinVar PMID:17576681
- MYLK: IAGP from ClinVar PMID:25741868
- EBF3: IAGP from ClinVar; IAGP from ClinVar PMID:25741868
- NEFH: IAGP from ClinVar PMID:17576681
- SCN10A: IAGP from ClinVar PMID:28492532
- SMPD4: IAGP from ClinVar PMID:25741868
- WWOX: IAGP from ClinVar PMID:28492532
- NEB: IAGP from ClinVar PMID:25205138
- ASS1: IAGP from ClinVar PMID:11941481
- PMM2: IAGP from ClinVar PMID:10386614
- WRN: IAGP from ClinVar PMID:25741868
- DOCK8: IAGP from ClinVar PMID:28492532
- FANCA: IAGP from ClinVar PMID:25741868
- GRIN2B: IAGP from ClinVar; IAGP from ClinVar PMID:25741868
- RYR2: IAGP from ClinVar PMID:12459180
- PRDM16: IAGP from ClinVar PMID:24033266; IAGP from ClinVar PMID:25741868
- PALB2: IAGP from ClinVar PMID:21409391
- HECW2: IAGP from ClinVar; IAGP from ClinVar PMID:23545411
- KCNV2: IAGP from ClinVar PMID:17896311
- MT-CO1: IAGP from ClinVar PMID:15647368
- ACTN2: IAGP from ClinVar PMID:24033266
- GBA1: IAGP from ClinVar PMID:10079102
- HEXA: IAGP from ClinVar PMID:12108829
- TNFRSF13B: IAGP from ClinVar PMID:16007086
- EPB41: IAGP from ClinVar PMID:28492532
- CRADD (CARD and death domain containing adaptor protein): IAGP from ClinVar PMID:25741868
- CREBBP: IAGP from ClinVar PMID:18414213
- MYRF: IAGP PMID:36129575
- DYNC1H1: IAGP from ClinVar PMID:23603762; IAGP from ClinVar PMID:25741868
- SPTAN1: IAGP from ClinVar PMID:25741868
- MPO: IAGP from ClinVar PMID:15108282
- COASY: IAGP from ClinVar PMID:25741868
- CACNA1H (calcium voltage-gated channel subunit alpha1 H): IAGP from ClinVar PMID:25741868
- DNAJB6: IAGP from ClinVar PMID:28492532
- PRKG1: IAGP from ClinVar; IAGP from ClinVar PMID:28492532
- ALK: IAGP from ClinVar PMID:25741868
- SCN9A: IAGP from ClinVar PMID:28492532
- GATAD2B: IAGP from ClinVar; IAGP from ClinVar PMID:25741868
- CDH23 (cadherin related 23): IAGP from ClinVar PMID:28492532
- ABL1: IAGP from ClinVar PMID:20841568
- SPG7: IAGP from ClinVar PMID:16534102
- ZMYND11: IAGP from ClinVar PMID:25741868
- MRPL3: IAGP from ClinVar PMID:28492532
- YARS2: IAGP from ClinVar PMID:25741868
- SCN4A: IAGP from ClinVar PMID:1310898
- MARS1: IAGP from ClinVar PMID:25741868
- DMD: IAGP from ClinVar PMID:28492532
- FASLG: IAGP from ClinVar PMID:28492532
- NOG: IAGP PMID:16151340
- CDH1: IAGP from ClinVar PMID:25741868
- KCNH2: IAGP from ClinVar PMID:10973849
- SLC12A6: IAGP from ClinVar PMID:28492532
- KIT: IAGP from ClinVar PMID:25741868
- ATM: IAGP from ClinVar PMID:17344846
- PDGFRA: IAGP from ClinVar PMID:25741868
- HBB (hemoglobin subunit beta): IAGP from ClinVar PMID:1353069
- NOTCH1: IAGP from ClinVar PMID:15472075
- CHIT1: IAGP from ClinVar PMID:25741868
- MEGF10: IAGP from ClinVar PMID:25741868
- COL9A1: IAGP from ClinVar PMID:25741868
- CTCF (CCCTC-binding factor): IAGP from ClinVar; IAGP from ClinVar PMID:25741868
- SLC2A10: IAGP from ClinVar PMID:17935213
- SOX5: IAGP from ClinVar PMID:25741868
- TFAP2A: IAGP from ClinVar PMID:21204207
- H1-4: IAGP from ClinVar PMID:23945933
- OPA3: IAGP from ClinVar PMID:25741868
- DPAGT1: IAGP from ClinVar PMID:22742743
- LAMA4: IAGP from ClinVar PMID:17576681
- ARFGEF1: IAGP from ClinVar PMID:25741868
- CPS1: IAGP from ClinVar PMID:21120950
- GABRB3: IAGP from ClinVar PMID:23934111
- PNPT1: IAGP from ClinVar PMID:24088041
- ABCA4: IAGP from ClinVar PMID:22661472
- TOPORS: IAGP from ClinVar PMID:25741868
- CHEK2: IAGP from ClinVar PMID:10617473; IAGP from ClinVar PMID:25741868
- ST3GAL5: IAGP from ClinVar PMID:28492532

Genes annotated directly: IAGP from ClinVar (39):
ADNP AHDC1 ASH1L BRCA1 CAPN3 CNOT1 CSNK2B EEF1A2 EEF2 EFCAB5 EIF5A EP300 F9 FRMPD4 HIVEP2 HSPB1 HSPB8 IGF1R IQSEC2 KAT6A LAMA1 LRP5 LRPPRC LTBP4 MBOAT7
MFN1 NPR2 PHF8 PTEN PUF60 SIN3A SIRT5 SLC6A2 SLC6A8 SON SYT12 TCF4 TRAF7 ZIC1

Further genes annotated to more specific terms (287):
TAB2, SAMD9L, RLIM, HERC1, TAF1, NAXD, SACS, HNF4A, AP4M1, NRP2, DOT1L, ATP2B2, CDK13, SURF1, HIBCH, CDH3, TBCK, ARMC9, MTOR, KIF16B, SDHB, TUBB2A, ROBO3, CIC, TSPEAR,
BAZ2B, CHD8, TUBB, SOBP, C12orf57, ACTB, TUBA8, TRRAP, RNU6ATAC, CSF1R, CCDC88C, PORCN, SMCHD1, SLC2A1, ASPM, CRELD1, TRPM3, KDM6A, PPFIA3, CLTC, EFL1, SGSH, DYRK1A, COL4A2, COLEC11,
SREBF2, CHN1, TOGARAM1, TMEM67, VLDLR, KMT2D, SH2B1, TMEM98, SNAPC4, FMO3, TRMT1, OTX2, CACNA1G, CLN8, TFE3, KRT9, MSL3, ACTR1B, WAC, PAPSS1, SMS, SMC1A, TGFB3, POMT1, CRYBB2,
STT3A, OTOGL, DPP6, EPG5, WDR45, RTN2, POLR3A, TANGO2, SRRT, TTI2, CACNA2D1, ESPN, MORC2, SARS2, MVK, DHX9, TBCD, NF2, GPD1, BMP4, OPHN1, TAF6, EIF2S3, QARS1, ARVCF,
PURA, GRM1, GAB1, FOXG1, HCFC1, POLR3B, TMCO1, ALG3, TCF20, NUDT2, CC2D1A, GNL2, CHD7, KMT2E, PPP2R5D, SALL4, NDUFAF8, MAPK8IP3, PAFAH1B1, COL7A1, SLC26A2, BICD2, UBE2I, UNC13A, TRIO,
KIAA0586, CFTR, UPF1, IFT57, CSNK2A1, SMC3, KIF5C, MECP2, MED13L, DMBX1, SLC30A9, EZH1, SNX14, ARID1B, TUBB4A, PYGM, DGKE, TUBA1A, RNU4-2, BBS1, GPR179, IDUA, ERF, GLDC, ARID2,
MAST1, SLC9A6, PIGQ, ATP7A, ATP1A3, MAFB, ATP1A2, GNB1, KDM3B, CACNA1C, ZBTB18, UBR5, MED13, RNASEH2A, SMARCA4, KCNQ3, CACNA1D, NLGN4X, EXOSC9, RAB5B, IL1RAPL1, DLAT, MYCBP2, TBL1XR1, LINS1,
UNC80, SCN3A, CBL, USP9X, KDM5B, CAV1, SET, RIT1, NALCN, CHD4, ZDHHC9, SHOX, TRA2B, MEF2C, AGO1, FDXR, MRTFB, BFSP2, PIK3CA, PDHA1, SHANK2, CHD3, NAA10, KIF11, AARS1,
NGLY1, FGFR2, CUX1, FUS, CACNA1B, ZC4H2, KIF7, SYN1, SPART, NPC1, KCNQ2, NFASC, PHIP, CAMK2A, CLCN6, AP4S1, EZH2, CNTNAP2, ZBTB10, PITX2, MYT1L, MIPEP, WWC3, BASP1, CIT,
GMPPB, ARID1A, FOXL2, HNRNPK, GABRG2, NAA15, GNAS, MYO7A, AHCTF1, HARS1, AUTS2, SLC25A46, PAK3, PRMT7, CHMP1A, TWNK, MFRP, SH3TC2, CDKL5, NAGLU, BPTF, TNRC6B, ODAD3, HERC2, BCKDK,
TPM2, KAT6B, ECHS1, ANKRD17, ALDH7A1, FRA10AC1, TUSC3, UBA2, KMT2C, PIGO, ZNF865, RHOA, TRMU, CALM1, HPDL, KMT5B, ACTL6B, ZNF532, SLC17A5, AFF2, PTCHD1, MYCN, RAB11A, CLCN4, DEAF1,
NIPBL, NOTCH2, MASP1, MKS1, WDR72, GABRB2, ACTG1, SHANK3, AMBN, OLFM3, AFG2A, FER

Disease: hyperopia
A refractive error that is characterized by rays of light entering the eye parallel to the optic axis are brought to a focus behind the retina, as a result of the eyeball being too short from front to back.
Identifier: DOID:9834
Synonyms: far-sightedness; farsightedness; hypermetropia
Parent terms: is a refractive error
Child terms with annotated genes: tarsal-carpal coalition syndrome (1); strabismus (387); High Hyperopia (6); Nanophthalmos 4 (2)
